Disease: immunodeficiency 64
Species: Xenopus tropicalis
Database: Alliance of Genome Resources disease annotations
Description: A T cell, B cell, and NK cell deficiency characterized by variably decreased numbers of T cells, lesser deficiencies of B and NK cells, decreased phosphorylation of the extracellular-signal-regulated serine kinase ERK in T and B cells, and onset in early childhood of recurrent bacterial, viral, and fungal infections that has material basis in homozygous or compound heterozygous mutation in the RASGRP1 gene on chromosome 15q14.
Identifier: DOID:0111980
Synonyms: IMD64; immunodeficiency-64 with lymphoproliferation; RASGRP1-RELATED CONDITION
Parent terms: is a autosomal recessive disease; is a T cell, B cell, and NK cell deficiency
Evidence codes: IEA electronic annotation

Associated genes (1):
- rasgrp1 (RAS guanyl releasing protein 1): implicated via orthology, IEA based on RASGRP1 (Hsa)
